Organism: Danio rerio
Source: Alliance of Genome Resources disease annotations
Evidence codes: IEA electronic annotation

Associated genes (4):
- slc25a22b (solute carrier family 25 member 22b): implicated via orthology, IEA based on SLC25A22 (Hsa)
- slc25a55b (solute carrier family 25 member 55b): implicated via orthology, IEA based on SLC25A22 (Hsa)
- slc25a22a (solute carrier family 25 member 22a): implicated via orthology, IEA based on SLC25A22 (Hsa)
- slc25a55a (solute carrier family 25 member 55a): implicated via orthology, IEA based on SLC25A22 (Hsa)

Disease: developmental and epileptic encephalopathy 3
A developmental and epileptic encephalopathy characterized by onset in the first months of life of erratic, typically myoclonic, refractory seizures that has material basis in homozygous or compound heterozygous mutation in the SLC25A22 gene on chromosome 11p15.
Identifier: DOID:0080440
Synonyms: DEE3; early infantile epileptic encephalopathy 3; EIEE3; neonatal myoclonic epilepsy with suppression-burst pattern; SLC25A22-RELATED DISORDER
Parent terms: is a early infantile epileptic encephalopathy; is a autosomal recessive disease; is a developmental and epileptic encephalopathy; is a early myoclonic encephalopathy
